GO term: regulation of systemic arterial blood pressure
Species: Homo sapiens
Database: Gene Ontology annotations
Description: The process that modulates the force with which blood travels through the systemic arterial circulatory system. The process is controlled by a balance of processes that increase pressure and decrease pressure.
Identifier: GO:0003073
Parent terms: is a regulation of blood pressure
Child terms with annotated genes: nervous system process involved in regulation of systemic arterial blood pressure (8); regulation of systemic arterial blood pressure mediated by a chemical signal (40); renal system process involved in regulation of systemic arterial blood pressure (5); positive regulation of systemic arterial blood pressure (14); negative regulation of systemic arterial blood pressure (17); regulation of renin secretion into blood stream (4)
Aspect: biological process
Evidence codes: IBA biological aspect of ancestor; IDA direct assay; IEA electronic annotation; ISS sequence or structural similarity

Genes annotated directly (6):
- POSTN (periostin): involved in, IEA
- DDAH1 (dimethylarginine dimethylaminohydrolase 1): involved in, ISS; IEA
- ADAMTS16 (ADAM metallopeptidase with thrombospondin type 1 motif 16): involved in, IEA
- GSK3A (glycogen synthase kinase 3 alpha): involved in, ISS; IEA
- ADM (adrenomedullin): involved in, IDA PMID:18434369; IBA
- PLCB3 (phospholipase C beta 3): acts upstream of or within, IDA PMID:18468998

Genes annotated directly: involved in, IBA (5):
KLK3 KLK1 ADM5 KLK2 ADM2

Further genes annotated to more specific terms (68):
- MRGPRD (MAS related GPR family member D)
- HSD11B2 (hydroxysteroid 11-beta dehydrogenase 2)
- ADRB1 (adrenoceptor beta 1)
- TNF (tumor necrosis factor)
- CALCA (calcitonin related polypeptide alpha)
- KCNK3 (potassium two pore domain channel subfamily K member 3)
- ACE2 (angiotensin converting enzyme 2)
- ADORA1 (adenosine A1 receptor)
- RASL10B (RAS like family 10 member B)
- MIR17 (microRNA 17)
- REN (renin)
- CPA3 (carboxypeptidase A3)
- AVPR1A (arginine vasopressin receptor 1A)
- ENPEP (glutamyl aminopeptidase)
- PREP (prolyl endopeptidase)
- SPX (spexin hormone)
- NPPB (natriuretic peptide B)
- EDN2 (endothelin 2)
- NMU (neuromedin U)
- RARRES2 (retinoic acid receptor responder 2)
- CTSG (cathepsin G)
- NPPA (natriuretic peptide A)
- CORIN (corin, serine peptidase)
- PRCP (prolylcarboxypeptidase)
- ANPEP (alanyl aminopeptidase, membrane)
- CMA1 (chymase 1)
- TPM1 (tropomyosin 1)
- EDN1 (endothelin 1)
- AVP (arginine vasopressin)
- AGTR1 (angiotensin II receptor type 1)
- PDE1C (phosphodiesterase 1C)
- KL (klotho)
- TACR1 (tachykinin receptor 1)
- ADRB3 (adrenoceptor beta 3)
- NOS3 (nitric oxide synthase 3)
- CTSZ (cathepsin Z)
- EDNRB (endothelin receptor type B)
- SERPINF2 (serpin family F member 2)
- ADRB2 (adrenoceptor beta 2)
- ENG (endoglin)
- TAC4 (tachykinin precursor 4)
- AGTR2 (angiotensin II receptor type 2)
- CYP11B2 (cytochrome P450 family 11 subfamily B member 2)
- ATP6AP2 (ATPase H+ transporting accessory protein 2)
- NR2F2 (nuclear receptor subfamily 2 group F member 2)
- TAC1 (tachykinin precursor 1)
- TNNI3 (troponin I3, cardiac type)
- SLC2A5 (solute carrier family 2 member 5)
- DRD2 (dopamine receptor D2)
- SOD2 (superoxide dismutase 2)
- OR51E2 (olfactory receptor family 51 subfamily E member 2)
- PIEZO2 (piezo type mechanosensitive ion channel component 2)
- NTSR1 (neurotensin receptor 1)
- AGT (angiotensinogen)
- AVPR2 (arginine vasopressin receptor 2)
- GPR37L1 (G protein-coupled receptor 37 like 1)
- F2R (coagulation factor II thrombin receptor)
- PCSK5 (proprotein convertase subtilisin/kexin type 5)
- F2RL1 (F2R like trypsin receptor 1)
- BMPR2 (bone morphogenetic protein receptor type 2)
- ECE1 (endothelin converting enzyme 1)
- MME (membrane metalloendopeptidase)
- ACE (angiotensin I converting enzyme)
- ADRA1A (adrenoceptor alpha 1A)
- CYBA (cytochrome b-245 alpha chain)
- EDN3 (endothelin 3)
- PTPN1 (protein tyrosine phosphatase non-receptor type 1)
- CARTPT (CART prepropeptide)
